Gene list: meiosis II (GO:0007135)
Species: Caenorhabditis elegans
Database: WormEnrichr library GO Biological Process GeneRIF
Set type: genes linked to the term through PubMed papers that mention both

Genes (39):
- mex-6 (Zinc finger protein mex-6)
- zyg-9 (Zygote defective protein 9)
- fzy-1 (WD repeat-containing protein fzy-1)
- dpy-28 (Condensin complex subunit 1)
- mex-5 (Zinc finger protein mex-5)
- pph-6 (Serine/threonine-protein phosphatase 6 catalytic subunit)
- etc-1 (E3 ubiquitin-protein ligase etc-1)
- him-6 (RecQ-like DNA helicase blm-1)
- top-2 (DNA topoisomerase 2 top-2)
- plk-2 (Serine/threonine-protein kinase plk-2)
- ubc-18 (Ubiquitin-conjugating enzyme E2 ubc-18)
- elb-1 (Ubiquitin-like domain-containing protein)
- smcl-1 (Structural maintenance of chromosomes-like protein 1)
- cdk-1 (Cyclin-dependent kinase 1)
- vab-1 (Ephrin receptor 1)
- zyg-1 (putative serine/threonine-protein kinase zyg-1)
- wee-1.3 (Membrane-associated tyrosine- and threonine-specific cdc2-inhibitory kinase wee-1.3)
- memi-1 (MEiosis-to-MItosis transition associated)
- taf-4 (Transcription initiation factor TFIID subunit 4)
- dpy-26 (Condensin complex subunit dpy-26)
- unc-43 (Calcium/calmodulin-dependent protein kinase II association-domain domain-containing protein;Calcium/calmodulin-dependent protein kinase type II)
- mei-1 (Meiotic spindle formation protein mei-1)
- nmy-2 (Myosin-11)
- htp-3 (HORMA domain-containing protein)
- ify-1 (Securin-like protein)
- plk-1 (Serine/threonine-protein kinase plk-1)
- hcp-4 (HoloCentric chromosome binding Protein)
- ani-1 (Anillin-like protein 1)
- zyg-11 (Early embryogenesis protein zyg-11)
- elc-1 (Elongin-C)
- cul-2 (Cullin-2)
- air-2 (Aurora/IPL1-related protein kinase 2)
- F47G4.4 (WD_REPEATS_REGION domain-containing protein)
- slx-1 (Structure-specific endonuclease subunit SLX1 homolog)
- dpy-27 (Chromosome condensation protein dpy-27)
- mus-81 (Crossover junction endonuclease MUS81)
- hcp-6 (Condensin-2 complex subunit hcp-6)
- tac-1 (Transforming acid coiled-coil-containing protein 1)
- ppfr-1 (Serine/threonine-protein phosphatase 4 regulatory subunit 1)
